Organism: Homo sapiens
Source: ChEA3, ARCHS4 co-expression library
Content: the 300 genes whose expression follows the factor's most closely across public RNA-seq samples

Co-expressed genes (300):
CXCR2P1 GRAP2 RGS18 CAVIN2 TUBB1 TREML1 PTCRA GP9 RUFY1 MAP3K7CL DDX11L9 AQP10 DDX11L10 MMD RGS10 GP1BA PTGS1 ACRBP LIMS1 DAPP1 LY6G6F H2AC6 CABP5 TUBA8 PRKAR2B
SH3BGRL2 MFAP3L CMTM5 ALOX12 CLEC1B PTPN18 BEND2 GP6 MARCHF2 PF4V1 ZNF185 PF4 TSPAN33 DDX11L2 PPBP NAT8B SELP ELOVL7 NT5C3A ITGB3 NT5M ITGA2B SMIM5 ENKUR GP1BB
CFAP161 PTP4A2P2 SCGB1C2 GGTA1P RSU1 PPBPP2 SNN LGALS12 TMEM140 DDX11L1 TRIM58 WHAMMP2 KIF2A SCGB1C1 FAXDC2 TMEM40 HACD4 NCK2 MLH3 FERMT3 SPX ESAM MIR1199 F13A1 RAB37
OST4 PLA2G12A RNF11 KIF28P FRMD3 GFI1B GNG11 BMP6 NCOA4 CD226 SNAP23 SMOX GSTA6P ARHGAP6 PIP4P2 MINDY1 CDKN2D GMPR TMEM91 WIPF1 TAGLN2 CTDSPL RAB27B LDLRAP1 XK
CPNE5 SLFN14 CTSA SKAP2 RGS6 PCGF5 RPL23AP7 CCDC92 MTPN RRM2P3 MCUR1 UBXN11 AGBL5 TRIM40 CCND3 DDX11L16 CETP PGRMC1 H3C10 MFSD2B ANO6 TLR5 GPR55 MBNL1 VSIG2
OAZ1 OR2W3 ARPC1B VCL LGALSL PLEKHO1 PEAR1 P2RX1 WBP2 RAB32 CCDC175 LEPROT RASA3 GLYATL1P1 UBL4A PDZK1IP1 E2F6P4 SCFD2 TRAPPC3L CDC14B LY6G6E MPP1 PRUNE1 TNFSF4 ABLIM3
SLC24A3 CA2 EGF TPST2 ENDOD1 GP5 ARHGAP18 SUSD1 PADI4 NRGN LAMTOR1 TGFB1 DYTN CNST BANK1 R3HDM4 PSTPIP2 NCBP2L CMPK1 DOK2 SLC35D3 WHAMMP3 GUCY1B1 PLAAT1 EFHC2
LSMEM1 FLI1 EIF2AK1 THEM5 FAM110A LPAR5 SLA2 LY6G6D TLN1 GASK1A ADIPOR1 HEXIM2 MFSD1 CARD19 PLEKHA8P1 MYZAP RAB4A BIN2 STK40 LIMS3 SIAH2 TRAPPC1 PDE5A PDLIM1 GCOM1
METTL21EP MEPCE SPDYC TUBA4A SH3BGRL PROSER2 RAB31 FYB1 SEPTIN5 STXBP2 PRKCD LAT AGPAT1 BPIFB3 LYL1 MOB2 SMIM3 TMEM185A PCSK6 RASGRP2 STX11 TAL1 SLC10A3 HLA-E SH3BGRL3
RNF43 IKBKG RAB8A ST3GAL3 UXS1 SLC40A1 PRR7 SMPD4P1 NFE2 TMEM50A EMC3 RIOK3 GIPC3 GNB5 KCTD20 UNC13D ILK ITM2B CCNY SUPT4H1 WRNIP1 SAMD14 GAS2L1 RABGAP1L TRBV7-5
MIGA2 TAF10 ARRB1 GRB14 BICD2 BTK SRSF8 MT-ND1 PRKCB RHOBTB1 TMSB4Y OSTF1 PTPN12 PTPRJ SAV1 TBXA2R GPX1 PTGIR GRK5 SEC14L5 SLC44A2 ABHD17A DIMT1 MEIS3P2 DAB2
RYBP AKIRIN2 ARHGAP45 SNCA ABTB1 SEMA4D STOM CAPN1 ARL6IP5 PACSIN2 RBM38 FAM81B RAB11A TMEM158 HSD17B3 RPA1 TPTEP1 EHD3 ANKRD55 OR6R1P PXT1 LRRC8D HBQ1 ATP2A3 NEXN

Transcription factor: MAX (MYC associated transcriptional regulator X)
